# myopia

Organism: Homo sapiens
Source: Harmonizome dataset GWASdb SNP-Phenotype Associations
Set type: phenotype
Association: gene-phenotype associations by manual GWAS curation
Measurement: genetic association by data aggregation from genome-wide association and other genetic association studies

A refractive error in which rays of light entering the EYE parallel to the optic axis are brought to a focus in front of the RETINA when accommodation (ACCOMMODATION, OCULAR) is relaxed. This results from an overly curved CORNEA or from the eyeball being too long from front to back. It is also called nearsightedness. (Experimental Factor Ontology, EFO_0003927)

Genes (357):
DHX15, MIPEP, ASPA, CDKN2B, VIPR2, RSPO1, ZNF536, SNTB1, DENND1A, PTPRN2, CMSS1, ZEB2, LOC100129620, LOC646021, DCLK1, LAMA2, CHEK2, FLI1, BCAS3, PML, RERE, FILIP1L, GPC6, CDC50CP, SRPK2,
TACC2, MIR100HG, ARID3A, NKAIN2, SPTBN1, CLSTN2, TIMELESS, BMP6, LOC729305, MDGA2, PPP1R3B, PTPRD, DOCK9, RPTOR, LARGE2, PDE4D, MIP, FHIT, TECRL, CDH4, ERI1, ADGRA2, DNAH9, NSMCE2, MAPK8IP1,
LOC100506085, PARP8, GATA4, CNTN5, PTN, PEX16, PRRC2C, DYNC2I2, CHD4, FLJ45872, IGSF9, CAPN9, NXPH1, BMP2, PHF21A, RASGRF1, CTNND2, TMPRSS9, PTPA, ABCA1, STAU2, CELSR1, LRP1B, GRIN2B, SGCA,
SLC44A2, ZMAT4, VAV2, TNKS, CDKL1, BICC1, CEP85L, ARHGAP24, LY6K, PRICKLE2, ATP6V0D2, GLIS1, LOC100288181, STX8, SERPINE2, LRCH1, CACNB4, DENND2B, MEGF11, MSRA, RAB3C, RFX8, ALPK1, KRT26, AGAP1,
ENPP1, PARVB, IFIH1, AATF, ZNF717, CTIF, SNTG1, PXYLP1, PEMT, GPR180, SORCS3, UBASH3A, DENND1C, C19orf81, XYLT1, MPZL1, PAX6, COL4A3, DSP, DENND10, LHX6, ADGRV1, MOCS1, CDH13, LOC100652770,
RNF125, RSU1, PTGER3, ZMYND11, PRR5, PDE11A, VPS13D, LOC440704, DNHD1, B4GALNT1, PCMTD1, PXDNL, LY86-AS1, AKAP12, GPC5, PTPRZ1, TMTC1, CNBD1, DLGAP1, SLIT3, TRIM67, TENM4, DAB1, RBMS3, ROS1,
OR10J1, APOH, COL18A1, TMEM132D, ECE1, SDK1, DMGDH, HDAC11, SMAD9, MIPEPP3, CTNNA3, NPAS3, SH2D4B, MGAT5, MUSK, PDZRN4, CAPN14, BBS2, SLC39A11, OTX2-AS1, DKFZp451B082, APBB2, SNX9, WDR62, ASB17,
FARP1, COL22A1, ADAM18, PLPPR1, NTRK2, LRMDA, EPAS1, IL31RA, ST8SIA4, GPM6A, NFASC, CD96, PRKCE, MTUS2, LAMC3, PIEZO2, MTMR7, KIF16B, DPP10, LAMA1, GALC, PLEKHA2, ZNF578, ZBTB20, C1QTNF9B,
TANC1, THRB, C12orf42, METTL24, FLJ45831, CTNNA2, BOLA3, CCDC184, LYPD6B, CSMD1, IGSF21, NME8, ADAMTS9, AJAP1, PARVA, THSD4, PLEKHA7, TNIK, PELI2, DHX34, PLXNA4, PCDH15, KSR2, ABHD17C, SOX5,
WIPI2, STRN, LYPD6, SEC63, ERICH6B, SV2B, CPLANE1, VPS35L, CHD2, MCPH1, BDNF-AS, CPNE5, UNC5C, HEATR4, PCDH7, MSH4, SFXN4, ITGBL1, THAP8, TNNI3K, RBM19, PATJ, FREM1, ETV6, DZIP3,
EML1, DDX4, BABAM2, KCNK9, SLC1A6, CABP7, PRKG1, SRGAP3, EXOC2, MTUS1, CNTN3, FOXO1, PROM1, ANKS1B, CASS4, CNTN4, ANKRD30B, ABTB2, NCKAP5L, ARHGAP18, ARHGDIB, STARD13, KCNAB1, SIPA1L2, CNIH3,
ATXN1, MACROD2, DDAH1, MAPRE2, ENOX1, RARS1, ME3, MYO18B, ARSB, PCDHGA1, FBXO36, MYH13, SMIM23, TAF7, GBA3, DPYD, NETO1, UBE2L3, ABI3BP, CASP6, SGCE, PRDM10, RELN, HECW2, COX7B2,
ACSL5, EDIL3, MYO3B, RGL1, FANCI, TARBP1, SMARCA5, MTCL1, ICAM3, CPEB3, FRAS1, VAV3, PLD5, SLC22A13, GPATCH2L, ERBB4, SLC17A8, IRX2, ST14, GRM7, ITGA11, CRYBG1, ZNF727, MAP3K13, MOB1A,
RBFOX1, CHURC1-FNTB, HS3ST4, NCALD, FAM169A, ASIC2, BPIFC, FBXO41, UNC80, DLEU2, CHURC1, TCF4, EXD2, GRM4, SLC26A9, ITIH5, LDLRAD3, CNTN6, AGBL4, FCER1A, ABLIM2, TMEM244, PDGFD, TSPAN5, PGCKA1,
ROCK1P1, MN1, CASD1, USH2A, CCSER1, CACNA2D1, ZNF462

Link: http://jjwanglab.org/gwasdb/gwasdb2/gwasdb2/go_trait/HP:0000545
